translocates
Homo sapiens, Harmonizome dataset Phosphosite Textmining Biological Term Annotations

Set type: biological term
Association: protein-biological term associations by occurrence of biological term in abstracts of publications describing phosphosite on protein
Measurement: association by text-mining

Genes (156):
ABL1, ACIN1, AKT1, ANXA2, APP, AR, ARAF, ARHGAP35, ATF1, ATM, AXIN1, BAD, BAX, BID, CAMK2A, CAV1, CCND2, CD28, CDC6, CDK1, CDK2, CDK5, CDKN1A, CDKN1B, CEBPB,
CHEK1, CHEK2, CHUK, CREB1, CRYAB, CSRP2, CTNNB1, CTTN, CUL3, DNM2, DUSP4, DYRK2, EGFR, EIF5, ELAVL1, ELK1, ERBB2, EZR, FAS, FGD1, FOXA2, FOXO3, FXYD1, FYN, GRK2,
GSK3A, GSK3B, GTF2I, H3-3A, H3C1, HCLS1, HDAC4, HK2, IL16, ILF3, INPP5D, JAK1, JUN, KDR, KEAP1, KIDINS220, KSR1, LATS2, LMNB1, LRP6, MAP2K1, MAP2K4, MAP3K14, MAP3K7, MAPK1,
MAPK14, MAPK3, MAPK8, MAPKAPK2, MDM2, MTOR, MYL9, NBN, NCF1, NCF4, NFAT5, NFE2L2, NFKB1, NFKBIA, NOL3, NOS3, NOTCH1, NR1I2, NR1I3, NR3C1, NR4A1, OPTN, PAK1, PDCD6IP, PDPK1,
PLK1, PLSCR3, POLR2A, PPP1R12A, PPP1R3A, PRKCA, PRKCB, PRKCD, PRKCE, PRKCQ, PRPF19, PTK2, PTK2B, PXN, RAF1, RB1, RBX1, RELA, RGS9, RPS6KA1, RPS6KB1, SFN, SGK1, SIK1, SIK2,
SLC26A4, SMAD2, SMAD3, SMAD4, SMC1A, SPHK1, SPHK2, SPRY2, SRC, SRI, STAT1, STAT3, STAT4, STAT5A, STAT6, STK11, STK26, SUGT1, TELO2, TP53, TSC2, TTI1, UIMC1, USP10, VASP,
VAV1, VAV3, VCP, YAP1, YWHAG, YWHAZ
